Organism: Rattus norvegicus
Source: Rat Genome Database disease ontology annotations
Evidence codes: ISO sequence orthology

Genes annotated directly (1):
- Ift140 (intraflagellar transport 140): ISO from OMIM; ISO from ClinVar PMID:16199547

Disease: polycystic kidney disease 9
A susceptibility to polycystic kidney disease characterized by onset of a relatively mild form of slowly progressive renal disease in adulthood. Conferred by heterozygous mutation in the IFT140 gene on chromosome 16p13.
Identifier: DOID:9009330
Synonyms: PKD9
Parent terms: is a autosomal dominant polycystic kidney disease
